Regulator: mmu-miR-743b-5p
Species: Mus musculus
Database: RegNetwork

Targets (196):
Zbtb8a, Lrrc3b, Fscn3, Uimc1, Eif6, Dmrtc1a, Fap, Gm11437, Cdc16, Meis2, Rhbdf2, Nr1h3, Otub2, Tubb2b, Cemip, Snx25, Slc15a1, Scg3, Cdr2l, Kcnab1, Myoz2, Zw10, Plet1, Hrg, Akip1,
Bbs9, Melk, Gdap2, Rab24, Erc1, Srgap2, Wac, Cd5l, Med16, Brd7, Nol3, Ttll13, Col6a4, Adm, Tpd52, Whrn, Htr2a, Spink1, Rprd2, Vldlr, Ppm1h, Lrrtm4, Tsc22d4, Tufm, Dtl,
Ipcef1, Eno1b, Kalrn, Prkg2, Stat6, Cpd, Zfp286, Emc3, Pcbp2, Tmem270, Tm2d2, Crmp1, Lcn4, Slc39a7, Slpi, Gprc5d, Bcan, 4931414P19Rik, Tslp, Larp1b, Slc8a1, Bpifb6, Mmp3, Sugp2, Prkcd,
Akap9, Pde6d, Mrps23, Eftud2, Dbpht2, Mylk, Zfp704, Gba2, Ift43, Vrk3, Nfatc2ip, Eif4ebp1, Park7, Pitpnc1, Naa25, Vcp, Cyp4f14, Bnc2, Ptrh1, Dexi, D830030K20Rik, Hdac3, Hoxd3, Ranbp17, Coq10a,
Zfp143, Atp2b4, Hipk4, Uso1, Nol11, Sys1, Slc35b3, Serpini2, Il3, Mrpl9, Tgfb1i1, Ltb4r2, Hoxd9, Cavin3, Gss, Bean1, Chga, Gmeb1, Cab39, Scarb2, Spdl1, Armc8, Zfand6, Pla2g4a, Vcam1,
Krt1, Tor2a, Macf1, Ei24, Prpf19, Cnih4, 4930503L19Rik, Scn10a, Cct2, Tsks, Slc60a2-ps1, Diaph2, Acy3, Gm13749, Aqp11, Arid2, Pik3cb, Rrn3, Arsb, Ap2m1, Ldoc1, Sema3d, Ptx3, Slamf9, Lcp1,
Cnga2, Bptf, Hnrnpm, Usp53, Tmcc1, Marchf5, Ptprd, Ccna2, Atp11a, Steap3, Adgrg2, Tln1, Tmem115, Extl2, Ryr3, Cilk1, Tmeff1, Yars1, Nceh1, Mesp1, Rnf43, Slc39a8, Arsj, Ric1, Vtcn1,
Rcbtb1, Lrrfip2, Vwa3b, Wrn, Wsb1, Sulf1, Dus2, Eno1, Pdia3, Cnot1, Sema3a, Megf8, Dennd4c, Pkn2, Plin2, Nrxn1, Mmd, Ift56, Tasp1, Atp1a3, Qpct
